Organism: Homo sapiens
Source: Harmonizome dataset Pathway Commons Protein-Protein Interactions
Set type: interacting protein
Association: protein-protein associations from low-throughput or high-throughput protein-protein interaction data
Measurement: association by data aggregation

Genes (218):
ABL1, ACTB, ACTC1, AFDN, AKAP12, AKAP5, AKAP6, ALYREF, ANXA2, AP2A1, AP2A2, AP2B1, AP3B2, APP, ARHGAP17, ARHGAP21, ARHGEF11, ARHGEF12, ARHGEF6, ARRB1, ARRB2, BCLAF1, BIN1, BOLA2, BSN,
BUB1, BUB1B, CALM1, CAMK2D, CAPN1, CDC20, CDK13, CDK2, CDK3, CDK4, CDK7, CENPF, CFL1, CHUK, CLTA, CLTB, CPNE1, CSN2, CSNK1A1, CSNK1A1L, CSNK2A1, CTNNA1, CUL5, DDX3X, DDX5,
DGKE, DGKZ, DHX15, DSN1, EEF1A1, EEF1A2, EIF2AK4, EIF4B, EPB41L3, ERH, FKBP1A, FLNA, FYN, GAPDH, GRB2, GSK3B, GSN, H1-1, H1-10, H1-2, H2AC21, H2AX, HDAC2, HNRNPA1, HNRNPD,
HNRNPH1, HNRNPK, HNRNPM, HNRNPU, HSP90AB1, HSPA1B, HSPA1L, HSPA5, HSPA6, HSPA8, HTATSF1, IGF2BP1, ITSN1, KPNB1, LEO1, LRP11, LYN, MAP3K1, MAP3K14, MAP3K7, MAPK1, MAPK3, MDM2, MIS12, MOB1A,
MYH9, MYL6, MYO1C, MYOCD, NDC80, NOLC1, NONO, NOP10, NOP56, NPM1, NSL1, NSUN2, NUCLEOLIN, NUF2, PABPC1, PAFAH1B1, PAK5, PDE4DIP, PHKA2, PIAS4, PIK3C2A, PIK3CA, PIK3CG, PKM, PMF1,
POLR1A, POLR1C, POLR2E, PPIA, PPM1A, PPM1B, PPP1R12A, PPP2R1A, PPP3CA, PPP3CB, PPP3R1, PRKACA, PRMT5, PRP4K, RAB11FIP5, RACK1, RANGAP1, RBM10, RPA1, RPL11, RPL12, RPL18, RPL19, RPL21, RPL22,
RPL26, RPL30, RPL31, RPL35, RPL35A, RPL36, RPL4, RPL7, RPL7A, RPLP0, RPLP1, RPLP2, RPS17, RPS19, RPS3, RPS3A, RPS4X, RXFP1, RYR1, S100A9, SAG, SCYL2, SF3B1, SF3B2, SFPQ,
SHANK2, SNRPD1, SNRPD2, SPC24, SPC25, SPIN1, SPIN3, SPTAN1, SPTBN1, SRC, SRPK2, SRRM2, STAT1, STK38, SUMO2, TAB1, TCOF1, THRAP3, TMOD3, TMPO, TRIM28, TUBA1C, TUBA3C, TUBA4A, TUBB2A,
TUBB3, TUBB4B, UBB, UBC, UBR5, VCP, VIM, VPS35, WDR77, WEE1, XRCC6, YBX1, YWHAB, YWHAG, ZBTB1, ZDHHC17, ZRANB2, ZWINT

Gene list: PDE4D
phosphodiesterase 4D, cAMP-specific. This gene encodes one of four mammalian counterparts to the fruit fly 'dunce' gene. The encoded protein has 3',5'-cyclic-AMP phosphodiesterase activity and degrades cAMP, which acts as a signal transduction molecule in multiple cell types. This gene uses different promoters to generate multiple alternatively spliced transcript variants that encode functional proteins.[provided by RefSeq, Sep 2009] (NCBI Entrez Gene Database, 5144)
Link: http://www.ncbi.nlm.nih.gov/gene/5144
